# PPP1CB (protein phosphatase 1 catalytic subunit beta)

Organism: Homo sapiens
Source: ChIP-Atlas target genes
Method: ChIP-seq peaks within 1 kb of the transcription start site, averaged over public experiments; at most 1,000 genes are listed

Genes ranked by mean peak score (2):
- FAM86B1 (family with sequence similarity 86 member B1 (gene/pseudogene))
- TOMM40 (translocase of outer mitochondrial membrane 40)
